Transcription factor: AT3G10030
Species: Arabidopsis thaliana
Database: AGRIS AtRegNet

DAP-seq targets, PMID 27203113 (750):
AAE5, ABCB16, ABCC14, ABCG21, ABCG6, ACR7, ADC2, ADT4, ADT5, AGC2-1, AGD6, AGL99, AHL18, AHL22, ANK1, AP3, APD1, ARF10, ARF2, ARF9, ARGOS, ARR3, ARR4, AT1G01225, AT1G01320,
AT1G01500, AT1G02810, AT1G02965, AT1G03106, AT1G03820, AT1G04590, AT1G04680, AT1G05150, AT1G05370, AT1G07020, AT1G07280, AT1G08170, AT1G09250, AT1G10380, AT1G12030, AT1G12050, AT1G12760, AT1G13530, AT1G13820, AT1G14260, AT1G14430, AT1G15630, AT1G16790, AT1G18680, AT1G19900,
AT1G21010, AT1G21050, AT1G21680, AT1G21950, AT1G22420, AT1G23000, AT1G23710, AT1G24530, AT1G25300, AT1G25400, AT1G27100, AT1G28390, AT1G29195, AT1G29640, AT1G29980, AT1G30795, AT1G30800, AT1G31050, AT1G31710, AT1G32260, AT1G33330, AT1G33600, AT1G35340, AT1G35420, AT1G35510,
AT1G35545, AT1G35780, AT1G35995, AT1G36970, AT1G49032, AT1G49450, AT1G52000, AT1G52140, AT1G52330, AT1G52870, AT1G56300, AT1G56310, AT1G60070, AT1G61260, AT1G62050, AT1G62981, AT1G64050, AT1G64450, AT1G64470, AT1G66130, AT1G66290, AT1G66890, AT1G67050, AT1G67340, AT1G67420,
AT1G67890, AT1G68440, AT1G69800, AT1G69900, AT1G69990, AT1G70640, AT1G70770, AT1G72530, AT1G72720, AT1G74780, AT1G75000, AT1G75163, AT1G75590, AT1G75620, AT1G75800, AT1G75960, AT1G76240, AT1G76670, AT1G76720, AT1G77280, AT1G77500, AT1G78040, AT1G78820, AT1G78830, AT1G78860,
AT1G80850, AT2G01023, AT2G01680, AT2G01820, AT2G02060, AT2G02148, AT2G05755, AT2G07362, AT2G07687, AT2G07711, AT2G07806, AT2G09800, AT2G13975, AT2G14910, AT2G17880, AT2G18245, AT2G18938, AT2G20690, AT2G21230, AT2G22610, AT2G23672, AT2G24255, AT2G27080, AT2G28620, AT2G29670,
AT2G29970, AT2G32350, AT2G33520, AT2G33550, AT2G35850, AT2G36040, AT2G36570, AT2G37400, AT2G37585, AT2G39865, AT2G39975, AT2G39980, AT2G40230, AT2G40660, AT2G41830, AT2G41870, AT2G43860, AT2G44530, AT2G45610, AT2G45780, AT2G46170, AT2G46735, AT2G46940, AT2G47120, AT2G47150,
AT2G47550, AT2G47640, AT3G01513, AT3G03000, AT3G03150, AT3G04010, AT3G04140, AT3G05990, AT3G06470, AT3G07120, AT3G07250, AT3G07350, AT3G10015, AT3G10030, AT3G10610, AT3G10720, AT3G11740, AT3G11760, AT3G12290, AT3G14840, AT3G15200, AT3G15300, AT3G15830, AT3G15900, AT3G16330,
AT3G16510, AT3G18950, AT3G19540, AT3G21660, AT3G21933, AT3G22275, AT3G22410, AT3G22560, AT3G23090, AT3G23840, AT3G24230, AT3G24518, AT3G24670, AT3G24840, AT3G25240, AT3G25600, AT3G25700, AT3G26510, AT3G26580, AT3G26910, AT3G27050, AT3G27250, AT3G27270, AT3G27540, AT3G28330,
AT3G29033, AT3G29260, AT3G29570, AT3G29639, AT3G33055, AT3G33058, AT3G36659, AT3G41761, AT3G41979, AT3G42717, AT3G42727, AT3G43110, AT3G43540, AT3G44610, AT3G44700, AT3G46320, AT3G46500, AT3G47190, AT3G47550, AT3G48240, AT3G48460, AT3G49900, AT3G49930, AT3G50230, AT3G50390,
AT3G51230, AT3G51440, AT3G51450, AT3G51660, AT3G52470, AT3G53730, AT3G53950, AT3G54200, AT3G54750, AT3G55070, AT3G55430, AT3G55690, AT3G57540, AT3G57830, AT3G57890, AT3G58630, AT3G58795, AT3G59710, AT3G59850, AT3G60490, AT3G60897, AT3G61160, AT3G61560, AT3G61670, AT3G61820,
AT3G61829, AT3G62070, AT3G62260, AT4G00300, AT4G00750, AT4G00905, AT4G01110, AT4G01330, AT4G01865, AT4G01870, AT4G02010, AT4G02170, AT4G02940, AT4G03965, AT4G06700, AT4G08107, AT4G10500, AT4G11300, AT4G11655, AT4G12230, AT4G12270, AT4G12432, AT4G13710, AT4G14240, AT4G15740,
AT4G16040, AT4G16670, AT4G18440, AT4G18596, AT4G19160, AT4G19800, AT4G19900, AT4G19970, AT4G20040, AT4G20080, AT4G20730, AT4G20880, AT4G21902, AT4G21903, AT4G22240, AT4G22580, AT4G22592, AT4G23030, AT4G23530, AT4G23930, AT4G24050, AT4G24130, AT4G24310, AT4G25835, AT4G26055,
AT4G26310, AT4G26830, AT4G27250, AT4G28430, AT4G28550, AT4G28670, AT4G28690, AT4G30250, AT4G31250, AT4G31510, AT4G31630, AT4G31890, AT4G32130, AT4G32160, AT4G34950, AT4G34975, AT4G35510, AT4G35985, AT4G37690, AT4G37880, AT4G37895, AT4G38070, AT4G38080, AT4G39140, AT4G40070,
AT5G01210, AT5G01750, AT5G03460, AT5G03700, AT5G04310, AT5G04960, AT5G04970, AT5G05550, AT5G05657, AT5G06700, AT5G08139, AT5G09760, AT5G09795, AT5G10020, AT5G10650, AT5G11416, AT5G11620, AT5G11990, AT5G12470, AT5G13100, AT5G14150, AT5G14230, AT5G14730, AT5G14890, AT5G15500,
AT5G16200, AT5G16235, AT5G16340, AT5G17070, AT5G17980, AT5G18140, AT5G19090, AT5G19221, AT5G19257, AT5G20790, AT5G20870, AT5G21110, AT5G21130, AT5G22070, AT5G24610, AT5G25070, AT5G25280, AT5G27690, AT5G28622, AT5G35760, AT5G36937, AT5G37160, AT5G37750, AT5G38700, AT5G38990,
AT5G39000, AT5G39030, AT5G39090, AT5G40460, AT5G40800, AT5G41120, AT5G41420, AT5G41460, AT5G41860, AT5G42050, AT5G45880, AT5G50360, AT5G51840, AT5G51900, AT5G53110, AT5G54240, AT5G54300, AT5G55040, AT5G55180, AT5G55720, AT5G55900, AT5G57010, AT5G57480, AT5G57565, AT5G58660,
AT5G59190, AT5G61620, AT5G63130, AT5G63520, AT5G64541, AT5G64640, AT5G65100, AT5G65370, AT5G65440, AT5G65660, AT5G65860, AT5G66220, AT5G66558, AT5G66740, AT5G66820, AT5G67090, AT5G67200, AT5G67350, ATBFRUCT1, ATCTH, ATH13, ATL5, ATPMEPCRB, ATPMEPCRD, AtS40-3,
AZG1, AZG2, BGAL5, BGLU17, bHLH38, BLH3, BLOS1, BRG1, BRL3, BRX, BRXL1, BTI1, BTI2, BTI3, C4H, CAT6, CAT7, CCD7, CCR3, CHX20, chx28, CID12, CINV1, CKA2, CKB1,
CKX3, CKX7, CLV1, CMPG2, CNGC10, COL4, COR15B, COR314-TM2, CPB, CRF1, CRK26, CRK31, CRK37, CSD2, CSY3, CWINV5, CXE17, CXE18, CXIP2, CYCD1;1, CYP78A6, CYP78A7, CYP78A9, CYP81K2, CYP86A2,
CYP86A4, CYP86A8, DAA1, DHS1, DIN10, EB1C, ECI1, EDF3, EDL2, EIF2, EMB3135, EMB3136, ERF104, ERF11, ERF13, ERF4, ERF5, ERF6, ERF8, ERL1, ERL2, ESC, ETFBETA, EXGT-A3, EXL2,
EXL3, EXL4, EXP3, FAR6, FBH4, FLA2, FRUCT5, FYD, GALS2, GALS3, GH9C3, GLIP5, GLK2, GPAT6, GPX2, GRF8, GTE8, GulLO3, HA2, HA3, HAM1, HB-2, HB-7, HB16, HB23,
HD2C, HDG4, HIS1-3, HMA3, HMA4, HMG1, HSFA9, ICK1, ICK5, IKU2, iqd21, IRX15-L, ISA1, JAG, JAZ6, JP630, KAT3, KAT5, KCS1, KCS18, KMS1, KRP2, KRP6, LAC1, LAC10,
LAC7, LAS, LAS1, LAX1, LFY, LOL1, LPA3, LPPbeta, LRL2, LRX3, LSH6, MAP1B, MAPKKK14, MAPKKK19, MAPKKK20, MEE23, MEE26, MEE62, MIF1, MIPS1, MRH6, MRPL11, MSL4, MYB3R-3, MYB51,
MYB6, MYB70, MYB77, NAC003, NAC048, NAC062, NAKR1, NAKR3, NCED2, NCED3, NCED4, NCED5, NCED6, NCED9, NDL2, NFU4, NFU5, NHL1, NIG, NIMIN-2, NMT2, NOI, NQR, NRAMP5, NRT1.1,
NTF2B, OBP1, OFP12, OGG1, OPT3, OTS2, PAP29, PCK1, PCS1, PDCB4, PDE337, PFI, PG1, PG2, PGDH, PHR1, PIP5K2, PIRL8, PLDGAMMA1, PLDP2, PLP6, PLP9, PNC1, POP1, PP2CA,
PPa4, PRS, PRX52, PSBQ-2, PSBR, PUB19, PUB24, PUB26, PUB29, PYD4, RALFL22, RAV1, RAV2, RDUF1, RDUF2, RFC3, RGA1, RHS12, RIN4, RLK, ROD1, ROH1, ROPGAP3, ROPGEF1, RP1,
RP2, RPN1A, RSR4, RTNLB3, RUP1, SAP5, SARD1, SAUR21, SCL8, SDR3, SDR4, SDR5, SHA, SIP1, sks18, SLT1, SNRK2.3, SPHK1, SPK1, SQE3, SRS7, SSL4, STE1, STP1, STS,
SUB1, SULTR3;2, TCP11, TCP14, TCP9, TEM1, TET2, THE1, TIFY10B, TIFY7, TLP8, TPPF, TPPG, TPR1, TPR12, TRM10, TRM11, TRP1, TT5, TTA1, TTL3, TUB8, TWD1, TYRDC, UBQ10,
UCN, UCNL, UMAMIT11, UMAMIT19, UMAMIT31, UNE9, VIK, WAVH1, WDR5b, WOX2, WOX8, WRI4, WRKY13, WRKY32, WRKY47, WRKY7, WUS, WVD2, XDH1, XTH28, YLS2, YUC1, YUC4, ZF1, ZIP6
